Organism: Homo sapiens
Source: miEAA, miRWalk GO mature

microRNAs (3):
hsa-miR-671-5p, hsa-miR-26b-5p, hsa-miR-335-5p

microRNA set: GO0044245 polysaccharide digestion
